Organism: Homo sapiens
Source: miEAA, miRPathDB GO Biological process mature

microRNAs (10):
- hsa-miR-15a-5p
- hsa-miR-15b-5p
- hsa-miR-16-5p
- hsa-miR-195-5p
- hsa-miR-3191-5p
- hsa-miR-4524a-5p
- hsa-miR-4524b-5p
- hsa-miR-497-5p
- hsa-miR-503-5p
- hsa-miR-646

microRNA set: positive regulation of sodium ion transmembrane transporter activity
